GO term: lysosomal membrane
Species: Sus scrofa
Database: Gene Ontology annotations
Description: The lipid bilayer surrounding the lysosome and separating its contents from the cell cytoplasm.
Identifier: GO:0005765
Synonyms: lysosome membrane
Parent terms: is a lytic vacuole membrane; part of lysosome
Child terms with annotated genes: azurophil granule membrane (3); endolysosome membrane (6); lysosomal proton-transporting V-type ATPase complex (3); phagolysosome membrane (2); cytoplasmic side of lysosomal membrane (4); cytolytic granule membrane (4); autolysosome membrane (4)
Aspect: cellular component
Evidence codes: IBA biological aspect of ancestor; IEA electronic annotation; ISS sequence or structural similarity

Genes annotated directly (11):
- SAR1B (secretion associated Ras related GTPase 1B): is active in, IEA | located in, ISS; IEA
- LAMP1 (lysosomal associated membrane protein 1): is active in, IBA; IEA | located in, IEA
- ATP6V0D1 (ATPase H+ transporting V0 subunit d1): is active in, IBA; IEA
- SAR1A (secretion associated Ras related GTPase 1A): is active in, IEA | located in, ISS; IEA
- SLC11A1 (solute carrier family 11 member 1): is active in, IBA | located in, IEA; ISS
- VPS16 (VPS16 core subunit of CORVET and HOPS complexes): is active in, IBA; IEA | located in, IEA
- LAMTOR5 (late endosomal/lysosomal adaptor, MAPK and MTOR activator 5): is active in, ISS; IEA
- DEPDC5 (DEP domain containing 5, GATOR1 subcomplex subunit): is active in, IBA; IEA | located in, IEA
- ATRAID (all-trans retinoic acid induced differentiation factor): located in, IEA | part of, IEA
- ATP6V1A (ATPase H+ transporting V1 subunit A): is active in, IBA; IEA; ISS | located in, IEA
- UBA1 (ubiquitin like modifier activating enzyme 1): colocalizes with, IEA

Genes annotated directly: located in, IEA (130):
- M6PR (mannose-6-phosphate receptor, cation dependent)
- FNIP1 (folliculin interacting protein 1)
- ABCD1 (ATP binding cassette subfamily D member 1)
- MARCHF8 (membrane associated ring-CH-type finger 8)
- ATP13A2 (ATPase cation transporting 13A2)
- P2RX4 (purinergic receptor P2X 4)
- SLC38A7 (solute carrier family 38 member 7)
- PLA2G4E (phospholipase A2 group IVE)
- ABCB6 (ATP binding cassette subfamily B member 6)
- A0A8W4FLU3
- TFE3 (transcription factor binding to IGHM enhancer 3)
- ACP2 (acid phosphatase 2, lysosomal)
- TMEM9B (TMEM9 domain family member B)
- TMEM63B (transmembrane protein 63B)
- CD1D (CD1d molecule)
- F1SG22
- SLC49A4 (solute carrier family 49 member 4)
- GAA (alpha glucosidase)
- BORCS5 (BLOC-1 related complex subunit 5)
- SYT7 (synaptotagmin 7)
- SPAG9 (sperm associated antigen 9)
- TASL (TLR adaptor interacting with endolysosomal SLC15A4)
- CHMP2B (charged multivesicular body protein 2B)
- RILP (Rab interacting lysosomal protein)
- RRAGD (Ras related GTP binding D)
- VAMP8 (vesicle associated membrane protein 8)
- ABHD6 (abhydrolase domain containing 6, acylglycerol lipase)
- SLC39A14 (solute carrier family 39 member 14)
- MITF (melanocyte inducing transcription factor)
- TFEB (transcription factor EB)
- LAMP3 (lysosome associated membrane protein 3)
- ARF5 (ADP ribosylation factor 5)
- FLCN (folliculin)
- PLEKHM1 (pleckstrin homology and RUN domain containing M1)
- A0ACM8RBK2
- CHMP2A (charged multivesicular body protein 2A)
- TMEM63C (transmembrane protein 63C)
- CDIP1 (cell death inducing p53 target 1)
- TM9SF1 (transmembrane 9 superfamily member 1)
- VPS11 (VPS11 core subunit of CORVET and HOPS complexes)
- SLA-DMB (swine leukocyte antigen complex, class II, DM beta)
- SLC26A11 (solute carrier family 26 member 11)
- BORCS8 (BLOC-1 related complex subunit 8)
- TRPM2 (transient receptor potential cation channel subfamily M member 2)
- CHMP5 (charged multivesicular body protein 5)
- GPR137 (G protein-coupled receptor 137)
- CLN3 (CLN3 lysosomal/endosomal transmembrane protein, battenin)
- WDR59 (WD repeat domain 59)
- VTI1B (vesicle transport through interaction with t-SNAREs 1B)
- PLEKHM2 (pleckstrin homology and RUN domain containing M2)
- TM4SF5 (transmembrane 4 L six family member 5)
- KCNK6 (potassium two pore domain channel subfamily K member 6)
- WDR24 (WD repeat domain 24)
- ITFG2 (integrin alpha FG-GAP repeat containing 2)
- FNIP2 (folliculin interacting protein 2)
- ABCA5 (ATP binding cassette subfamily A member 5)
- ATP6V1G1 (ATPase H+ transporting V1 subunit G1)
- MLST8 (MTOR associated protein, LST8 homolog)
- SIDT2 (SID1 transmembrane family member 2)
- SPNS1 (SPNS lysolipid transporter 1, lysophospholipid)
- OSBPL9 (oxysterol binding protein like 9)
- NEU3 (neuraminidase 3)
- CD1B
- BRI3 (brain protein I3)
- TAB2 (TGF-beta activated kinase 1 (MAP3K7) binding protein 2)
- MARCHF1 (membrane associated ring-CH-type finger 1)
- VOPP1 (VOPP1 WW domain binding protein)
- ARF1 (ADP ribosylation factor 1)
- CHMP4A (charged multivesicular body protein 4A)
- OSTM1 (osteoclastogenesis associated transmembrane protein 1)
- ITM2C (integral membrane protein 2C)
- ATP6AP2 (ATPase H+ transporting accessory protein 2)
- SLC35F6 (solute carrier family 35 member F6)
- RAB39A (RAB39A, member RAS oncogene family)
- SORT1 (sortilin 1)
- SEC13 (SEC13 homolog, nuclear pore and COPII coat complex component)
- ATP10B (ATPase phospholipid transporting 10B (putative))
- KICS2 (KICSTOR subunit 2)
- A0A5G2QYT7
- A0A286ZZS9
- MAPKAP1 (MAPK associated protein 1)
- OSBPL10 (oxysterol binding protein like 10)
- SLC37A3 (solute carrier family 37 member 3)
- SPAAR (small regulatory polypeptide of amino acid response)
- ABCB9 (ATP binding cassette subfamily B member 9)
- SLA-DMA (swine leukocyte antigen complex, class II, DM alpha)
- ANXA6 (annexin A6)
- VPS13A (vacuolar protein sorting 13 homolog A)
- SLC39A8 (solute carrier family 39 member 8)
- SLC30A2 (solute carrier family 30 member 2)
- SLC2A6 (solute carrier family 2 member 6)
- TMEM175 (transmembrane protein 175)
- RAB12 (RAB12, member RAS oncogene family)
- TMEM9 (transmembrane protein 9)
- SLC12A9 (solute carrier family 12 member 9)
- SLC11A2 (solute carrier family 11 member 2)
- ABCD4 (ATP binding cassette subfamily D member 4)
- LRRC8A (leucine rich repeat containing 8 VRAC subunit A)
- OCA2 (OCA2 melanosomal transmembrane protein)
- NEU1 (neuraminidase 1)
- CD63 (CD63 molecule)
- MARCHF2 (membrane associated ring-CH-type finger 2)
- GLMP (glycosylated lysosomal membrane protein)
- ELAPOR1 (endosome-lysosome associated apoptosis and autophagy regulator 1)
- MEAK7 (MTOR associated protein, eak-7 homolog)
- ABCA2 (ATP binding cassette subfamily A member 2)
- SLC15A4 (solute carrier family 15 member 4)
- SLC30A3 (solute carrier family 30 member 3)
- RRAGB (Ras related GTP binding B)
- CTSD (cathepsin D)
- RHEB (Ras homolog, mTORC1 binding)
- CHMP6 (charged multivesicular body protein 6)
- CEP192 (centrosomal protein 192)
- SLC31A2 (solute carrier family 31 member 2)
- MYO7A (myosin VIIA)
- OSBPL11 (oxysterol binding protein like 11)
- VPS33B (VPS33B late endosome and lysosome associated)
- MTOR (mechanistic target of rapamycin kinase)
- AP5M1 (adaptor related protein complex 5 subunit mu 1)
- TSPAN1 (tetraspanin 1)
- TMEM165 (transmembrane protein 165)
- MFSD12 (major facilitator superfamily domain containing 12)
- LRRC8E (leucine rich repeat containing 8 VRAC subunit E)
- CHMP1A (charged multivesicular body protein 1A)
- VPS41 (VPS41 subunit of HOPS complex)
- BORCS7 (BLOC-1 related complex subunit 7)
- RAB7A (RAB7A, member RAS oncogene family)
- RAB44 (RAB44, member RAS oncogene family)
- TMEM45B (transmembrane protein 45B)
- UBXN6 (UBX domain protein 6)

Genes annotated directly: is active in, IEA (12):
TSC1, TLR7, MROH1, SLC45A1, HSPA8, SESN2, LAMTOR3, GPR155, PPT1, ATXN3, RPTOR, NPRL2

Genes annotated directly: is active in, IBA | located in, IEA (34):
ARL8A, CD68, CLCN3, CLCN7, CLN5, CTNS, CYB561A3, GPR137B, GPR137C, LAMP2, LAMTOR1, LAPTM4A, LAPTM4B, LAPTM5, LMBRD1, PIP4P1, PIP4P2, RNF13, RNF152, SLC15A3, SLC38A9, SLC48A1, SLC66A1, SPPL2A, SPPL2B,
SZT2, TECPR1, TM6SF1, TMEM106B, TMEM192, TMEM79, TPCN1, TPCN2, TRIM23

Genes annotated directly: is active in, IEA | located in, IEA (12):
LAMTOR2 VPS18 RRAGC RNF167 MFSD1 SLC17A5 DEPTOR TMEM63A SLC17A9 TSC2 TBC1D7 RRAGA

Genes annotated directly: is active in, IBA (19):
- ARL8B (ADP ribosylation factor like GTPase 8B)
- ATP6V0D2 (ATPase H+ transporting V0 subunit d2)
- B2M (beta-2-microglobulin)
- CLCN5 (chloride voltage-gated channel 5)
- CLCN6 (chloride voltage-gated channel 6)
- HGSNAT (heparan-alpha-glucosaminide N-acetyltransferase)
- HLA-DOB
- LAMP5 (lysosomal associated membrane protein family member 5)
- LOC100154844 (heparan-alpha-glucosaminide N-acetyltransferase)
- MCOLN1 (mucolipin TRP cation channel 1)
- MCOLN3 (mucolipin TRP cation channel 3)
- P15980
- P15981
- P15983
- SCARB2 (scavenger receptor class B member 2)
- SLA-DQB1 (swine leukocyte antigen complex, class II, DQ beta 1)
- SPPL2C (signal peptide peptidase like 2C)
- TMEM44 (transmembrane protein 44)
- VAMP7 (vesicle associated membrane protein 7)

Genes annotated directly: located in, IEA; ISS (4):
ATP1A1, GBA1, LOC100521743, NPC1

Genes annotated directly: located in, ISS; IEA (4):
ARF6 PSEN2 ATP1B1 TMEM59

Shown not to apply (1):
- MCOLN2 (mucolipin TRP cation channel 2): is active in, IBA

Further genes annotated to more specific terms (8):
- RAB30 (RAB30, member RAS oncogene family)
- NKG7 (natural killer cell granule protein 7)
- STING1 (stimulator of interferon response cGAMP interactor 1)
- AZU1 (azurocidin 1)
- MPEG1 (macrophage expressed 1)
- STXBP2 (syntaxin binding protein 2)
- STX17 (syntaxin 17)
- RAB39B (RAB39B, member RAS oncogene family)
